CP-320626
Homo sapiens, Probes & Drugs

Targets (4):
- CYP51A1 (cytochrome P450 family 51 subfamily A member 1): cellular pActivity 5.4
- ERG11: inhibitor
- PYGM (glycogen phosphorylase, muscle associated): biochemical pActivity 6.3
- PYGL (glycogen phosphorylase L): biochemical pActivity 6.04
